Organism: Arabidopsis thaliana
Source: Gene Ontology annotations
Aspect: biological process
Evidence codes: IBA biological aspect of ancestor; IDA direct assay; IMP mutant phenotype

Genes annotated directly (3):
- NDT1 (NAD+ transporter 1): acts upstream of or within, IDA PMID:19745225
- NDT2 (NAD+ transporter 2): acts upstream of or within, IDA PMID:19745225
- PXN (Mitochondrial substrate carrier family protein): acts upstream of or within, IMP PMID:21895810 | involved in, IBA

GO term: NAD transport
The directed movement of nicotinamide adenine dinucleotide into, out of or within a cell, or between cells, by means of some agent such as a transporter or pore; transport may be of either the oxidized form, NAD, or the reduced form, NADH.
Identifier: GO:0043132
Synonyms: NAD (oxidized) transport; NAD (reduced) transport; NADH transport; nicotinamide adenine dinucleotide transport; oxidized NAD transport; oxidized nicotinamide adenine dinucleotide transport
Parent terms: is a adenine nucleotide transport
Child terms with annotated genes: NAD transmembrane transport (2)
